# JUNB (JunB proto-oncogene, AP-1 transcription factor subunit)

Organism: Homo sapiens
Source: ChEA3 tissue library, endocrine glands
Content: genes co-expressed with the factor in samples of this tissue

Co-expressed genes (300):
SOCS3, IER2, EGR1, FOS, NR4A1, CSRNP1, DUSP1, BTG2, JUN, JUND, ZSCAN18, PLEKHO2, ZFP36, TRIB1, CYTH1, TAMALIN, GPRC5A, ATF3, DLL4, CCN1, RALY, RP11-486B10.4, NLRP1, CNNM4, KLF2,
LTBP4, AC255361.1, EGR2, MCL1, SMAD7, ARHGEF17, TRAF4, KLF5, METRNL, SLCO2A1, SLCO1C1, PER1, TLE3, SAT1, CRY2, RP11-693N9.2, TOB2, FHIP1B, PHF1, LTBP3, SF1, TDRP, CLDN3, VSIG2, ST6GALNAC2,
VEGFC, SEMA4A, MYLIP, HLA-E, MIDN, ERRFI1, PRKCZ, DUOXA1, CCL8, GSE1, IRF7, EVPL, BCAM, AQP1, NKX2-1, MOB2, CNKSR1, RING1, ACVR1, OLFML2A, ENTREP1, MUC20P1, CRIP1, BMP7, SLC38A10,
VEGFA, FOLR1, TPT1, DOCK6, ARHGAP27, DUSP2, EPS8L1, ZFP36L2, LENG8, ZBED2, ESAM, ALS2CL, APMAP, SPARCL1, GS1-124K5.10, PODXL, SLC25A25, MYO15B, RECQL5, PPP1R14C, FOSB, PPARD, MBD6, CYTH2, ENDOU,
SKI, ZHX2, PRDM2, CPE, VAMP1, ACOX2, SCN4B, VASN, OSM, RASSF5, BHLHE40, CRTC1, CDH5, RBPMS, BHLHE41, EGR3, PBXIP1, IFNGR2, PLXNB1, NR4A2, DOC2GP, EMP1, RHOB, RUSF1, LAMA5,
SCX, RHPN1, UBA7, FAAH, PNRC1, ZNF672, CD81, KCNK5, LIMK2, C1QTNF5, ABHD12, KLF6, PCDH12, POGZ, MMP15, RXRB, MAT2A, DCAF8, RORC, ZMIZ2, INPP5K, USP20, TG, CERS4, NHERF2,
SRF, CLDN4, APLP2, CPZ, GPCPD1, MNMIP1, SEPTIN4, CST3, EMC10, CRIP2, COL16A1, COL18A1, GGT7, RAB25, RIPK3, AKT2, HDAC1, SMAD6, ECRG4, LBH, LRCH4, KDM6B, TMBIM1, CIMAP1C, EPCAM,
PER3, JMJD7-PLA2G4B, MARCKSL1, HIRA, MMP28, PBX2, ECM2, GGTLC1, FYN, NAB2, DDX5, FBN3, RGL3, TAPBPL, HSPA1A, IRF2BP2, ABHD17A, NOTCH1, RASSF4, EPHB6, TOM1L2, RAPGEF3, CELSR2, PXDC1, DTX3,
MKNK2, CMAHP, MAL, IFT140, GALNT18, GLCCI1, ARHGEF19, NPHP4, WDR86, KCNC3, PLVAP, SLC44A2, SOD3, GBA2, ID3, PLXND1, ARVCF, KLRF1, DUOXA2, LGALS3, GORASP1, CCDC187, DUOX1, AKAP17A, WDR6,
CAMSAP3, GBP1, ASS1, DLL1, ABCA2, F11R, FMOD, TP53I11, TBC1D10C, AGER, NT5C2, AEBP1, TTC7A, SRRM2, CDR2, TPPP, SLC22A17, KRT18P13, PRSS8, ISLR, TPPP3, DDAH1, FLT1, BCL2L11, SNX1,
SLC25A42, BMF, ORMDL3, VWA1, PAN2, ITPRIP, HNRNPH1, ZDHHC18, GNL1, CDK5RAP3, PHF8, PIM3, MOB3C, TSPOAP1, JUP, NYNRIN, LGR6, HLA-DMB, ZMAT1, TMPRSS13, CLIC3, PLAAT2, DDX17, ALKAL1, LMNA,
MYH14, ID4, PAX8, KIAA2013, FMNL3, FUCA1, DUSP6, PPL, PGAP3, RAB11B, CTBP2, TSC2, SUSD6, MMRN2, PRKCH, CYBA, ICAM5, SELE, CCN2, ZNF592, ESRP2, CD34, IGSF8, CLEC4F, PATZ1
